Gene set: Zn(2)-C6 fungal-type DNA-binding domain
Species: Saccharomyces cerevisiae
Database: YeastEnrichr library InterPro Domains 2019
Set type: genes whose proteins contain a domain or belong to a family

Genes (47):
- GAL4 (galactose-responsive transcription factor GAL4)
- PDR1 (drug-responsive transcription factor PDR1)
- LEU3 (leucine-responsive transcriptional regulator LEU3)
- HAP1 (Hap1p)
- LYS14 (Lys14p)
- YRM1 (Yrm1p)
- RSC3 (Rsc3p)
- ASG1 (Asg1p)
- OAF3 (Oaf3p)
- UGA3 (Uga3p)
- MAL13 (transcription factor MAL13)
- MAL33 (transcription factor MAL33)
- RSC30 (Rsc30p)
- CHA4 (Cha4p)
- UME6 (DNA-binding transcriptional regulator UME6)
- GSM1 (Zn(II)2Cys6 transcription factor GSM1)
- CEP3 (Cep3p)
- RGT1 (Rgt1p)
- SIP4 (Sip4p)
- EDS1 (Eds1p)
- YRR1 (Yrr1p)
- THI2 (Thi2p)
- STB4 (Stb4p)
- DAL81 (Dal81p)
- URC2 (Urc2p)
- UPC2 (Upc2p)
- PIP2 (oleate-activated transcription factor PIP2)
- TBS1 (Tbs1p)
- HAL9 (Hal9p)
- ARO80 (Aro80p)
- OAF1 (oleate-activated transcription factor OAF1)
- TEA1 (Tea1p)
- ECM22 (Ecm22p)
- ARG81 (Arg81p)
- SUT1 (Sut1p)
- RDS2 (gluconeogenesis transcription factor RDS2)
- WAR1 (War1p)
- STB5 (Stb5p)
- PDR8 (Pdr8p)
- PUT3 (Put3p)
- CAT8 (DNA-binding transcription factor CAT8)
- RDS1 (Rds1p)
- PDR3 (drug-responsive transcription factor PDR3)
- SEF1 (Sef1p)
- RDR1 (Rdr1p)
- ERT1 (Ert1p)
- PPR1 (Ppr1p)
